# dolichol biosynthetic process (GO:0019408)

Organism: Homo sapiens
Source: miEAA, GO Annotations indirect mature

microRNAs (109):
- hsa-miR-514b-5p
- hsa-miR-580-3p
- hsa-miR-504-3p
- hsa-miR-1297
- hsa-miR-3680-5p
- hsa-miR-205-3p
- hsa-miR-6778-5p
- hsa-miR-3666
- hsa-miR-5187-5p
- hsa-miR-518a-5p
- hsa-miR-3609
- hsa-miR-574-5p
- hsa-miR-4261
- hsa-miR-214-3p
- hsa-miR-19a-3p
- hsa-miR-130a-3p
- hsa-miR-7853-5p
- hsa-miR-30c-1-3p
- hsa-miR-6794-3p
- hsa-miR-873-5p
- hsa-miR-3681-3p
- hsa-miR-4490
- hsa-miR-128-3p
- hsa-miR-1255b-5p
- hsa-miR-454-3p
- hsa-miR-374b-5p
- hsa-miR-369-3p
- hsa-miR-513c-5p
- hsa-miR-147a
- hsa-miR-185-5p
- hsa-miR-144-3p
- hsa-miR-8485
- hsa-miR-603
- hsa-miR-527
- hsa-miR-4465
- hsa-miR-1283
- hsa-miR-4306
- hsa-miR-27b-3p
- hsa-miR-761
- hsa-miR-4481
- hsa-miR-1238-5p
- hsa-miR-6788-5p
- hsa-miR-484
- hsa-miR-216a-3p
- hsa-miR-375-3p
- hsa-miR-26a-5p
- hsa-miR-26b-5p
- hsa-miR-301a-3p
- hsa-miR-3611
- hsa-miR-4496
- hsa-miR-5692b
- hsa-miR-1255a
- hsa-miR-4524a-3p
- hsa-miR-6757-5p
- hsa-miR-16-2-3p
- hsa-miR-4644
- hsa-miR-3619-5p
- hsa-miR-8064
- hsa-miR-127-5p
- hsa-miR-6878-5p
- hsa-miR-105-5p
- hsa-miR-100-5p
- hsa-miR-6806-3p
- hsa-miR-4705
- hsa-miR-490-3p
- hsa-miR-6827-5p
- hsa-miR-19b-3p
- hsa-miR-8085
- hsa-miR-34b-3p
- hsa-miR-1277-5p
- hsa-miR-5697
- hsa-miR-6818-5p
- hsa-miR-3121-5p
- hsa-miR-548n
- hsa-miR-4745-5p
- hsa-miR-548ah-5p
- hsa-miR-5692c
- hsa-miR-4758-5p
- hsa-miR-33a-3p
- hsa-miR-6731-5p
- hsa-miR-27a-3p
- hsa-miR-195-3p
- hsa-miR-1233-5p
- hsa-miR-3682-3p
- hsa-miR-2115-3p
- hsa-miR-548az-5p
- hsa-miR-29b-3p
- hsa-miR-4639-3p
- hsa-miR-877-3p
- hsa-miR-103a-3p
- hsa-miR-641
- hsa-miR-197-3p
- hsa-miR-32-5p
- hsa-miR-649
- hsa-miR-4295
- hsa-miR-552-5p
- hsa-miR-3928-5p
- hsa-miR-651-3p
- hsa-miR-31-3p
- hsa-miR-301b-3p
- hsa-miR-6867-5p
- hsa-miR-130b-3p
- hsa-miR-107
- hsa-miR-3617-5p
- hsa-miR-548t-5p
- hsa-miR-5010-3p
- hsa-miR-30c-2-3p
- hsa-miR-6165
- hsa-miR-374a-5p
